LANCL3 (Homo sapiens): relations recorded in curated interaction databases

LANCL3 interacts with RNF187 (BioGRID) [PMID 33961781].